iModulon: SigB iModulon
Species: Staphylococcus aureus USA300
Database: iModulonDB, dataset staph_precise165
Function: Stress Response
Category: regulatory
Method: independent component analysis of an RNA expression compendium
Expression variance explained: 2.15%

Member genes:
- USA300HOU_RS00335: universal stress protein [Signal transduction mechanisms]
- ytpA (USA300HOU_RS00350): lysophospholipase [Lipid transport and metabolism]
- mycA (USA300HOU_RS00555): oleate hydratase [Function unknown]
- lolD (USA300HOU_RS01645): ABC transporter ATP-binding protein [Defense mechanisms]
- USA300HOU_RS01745: aldehyde reductase
- USA300HOU_RS01975: peptidase [Function unknown]
- USA300HOU_RS01985: membrane protein [Function unknown]
- USA300HOU_RS02310: sodium-dependent transporter [Inorganic ion transport and metabolism]
- USA300HOU_RS03055: amino acid permease [Amino acid transport and metabolism]
- USA300HOU_RS15100: hypothetical protein [Function unknown]
- USA300HOU_RS03270: lysophospholipase [Function unknown]
- USA300HOU_RS03690: hypothetical protein
- fruR (USA300HOU_RS03770): DeoR family transcriptional regulator [Transcription]
- USA300HOU_RS03920: lipid kinase [Signal transduction mechanisms]
- USA300HOU_RS04260: hypothetical protein
- clfA (USA300HOU_RS04270): clumping factor A [Cell cycle control, cell division, chromosome partitioning]
- USA300HOU_RS04330: hypothetical protein
- ohR (USA300HOU_RS04350): organic hydroperoxide reductase OsmC/OhrA [Post-translational modification, protein turnover, and chaperones]
- USA300HOU_RS04505: CsbD family protein [Function unknown]
- USA300HOU_RS05375: hypothetical protein
- USA300HOU_RS05390: hypothetical protein
- USA300HOU_RS07615: hypothetical protein
- USA300HOU_RS07900: hypothetical protein
- USA300HOU_RS08645: hypothetical protein
- USA300HOU_RS08650: CsbD family protein [Function unknown]
- mutF (USA300HOU_RS09680): bacitracin ABC transporter ATP-binding protein [Defense mechanisms]
- yhbO (USA300HOU_RS10175): glutamine amidotransferase [Function unknown]
- rbN (USA300HOU_RS10215): hypothetical protein [Function unknown]
- USA300HOU_RS15450: membrane protein
- dapE (USA300HOU_RS10880): succinyl-diaminopimelate desuccinylase [Amino acid transport and metabolism]
- USA300HOU_RS10905: hypothetical protein
- sigB (USA300HOU_RS11145): RNA polymerase sigma factor SigB [Transcription]
- rsbW (USA300HOU_RS11150): anti-sigma B factor RsbW [Signal transduction mechanisms]
- rsbV (USA300HOU_RS11155): anti-sigma B factor antagonist [Signal transduction mechanisms]
- USA300HOU_RS11575: oxidoreductase
- mtlR (USA300HOU_RS11635): PTS lactose transporter subunit IIB [Transcription]
- mtlF (USA300HOU_RS11640): mannitol-specific phosphotransferase enzyme IIA component [Carbohydrate transport and metabolism]
- mtlD (USA300HOU_RS11645): mannitol-1-phosphate 5-dehydrogenase [Carbohydrate transport and metabolism]
- asp23 (USA300HOU_RS11830): alkaline shock protein 23 [Function unknown]
- USA300HOU_RS11835: hypothetical protein [Function unknown]
- USA300HOU_RS11840: hypothetical protein
- opud2 (USA300HOU_RS11845): glycine/betaine ABC transporter permease [Inorganic ion transport and metabolism]
- USA300HOU_RS11955: toxin
- USA300HOU_RS12445: hypothetical protein
- yghA (USA300HOU_RS12600): oxidoreductase [Function unknown]
- ydaG (USA300HOU_RS12885): general stress protein [Function unknown]
- ybbM (USA300HOU_RS13305): iron export ABC transporter permease subunit FetB [Function unknown]
- ybbL (USA300HOU_RS13310): ABC transporter ATP-binding protein [Function unknown]
- USA300HOU_RS13395: hypothetical protein
- gdH (USA300HOU_RS13400): short-chain dehydrogenase [Function unknown]
- USA300HOU_RS13410: carboxymuconolactone decarboxylase family protein [Function unknown]
- ydaT (USA300HOU_RS13595): hypothetical protein [Function unknown]
- USA300HOU_RS13740: hypothetical protein
- cidA (USA300HOU_RS13780): holin-like protein CidA [Function unknown]
- USA300HOU_RS15925
- clpL (USA300HOU_RS13830): ATP-dependent Clp protease ATP-binding subunit [Post-translational modification, protein turnover, and chaperones]
- crtN (USA300HOU_RS13900): dehydrosqualene desaturase [Secondary metabolites biosynthesis, transport, and catabolism]
- crtB (USA300HOU_RS13905): dehydrosqualene synthase [Lipid transport and metabolism]
- crtQ (USA300HOU_RS13910): 4,4'-diaponeurosporenoate glycosyltransferase [Cell wall/membrane/envelope biogenesis]
- crtP (USA300HOU_RS13915): diapolycopene oxygenase [Energy production and conversion]
- crtO (USA300HOU_RS13920): hypothetical protein [Function unknown]
- USA300HOU_RS15595: hypothetical protein
- USA300HOU_RS13995: amidohydrolase [Function unknown]
- USA300HOU_RS14000: alpha/beta hydrolase [Function unknown]
- yniA (USA300HOU_RS14035): fructosamine-3-kinase [Carbohydrate transport and metabolism]
- USA300HOU_RS14120: hypothetical protein
- USA300HOU_RS14440: hypothetical protein
- USA300HOU_RS14615: DNA damage-inducible protein DinB
- USA300HOU_RS14630: DNA-binding protein
- USA300HOU_RS14645: membrane protein [Function unknown]
